KLF3 (Homo sapiens): relations recorded in curated interaction databases

KLF3 interacts with ARID1A (IntAct/BioGRID) [PMID 35140242]; ARID1B (IntAct/BioGRID) [PMID 35140242]; ARID2 (IntAct/BioGRID) [PMID 35140242]; ARID3A (IntAct/BioGRID) [PMID 35140242]; ARID3B (IntAct/BioGRID) [PMID 35140242]; ARID4B (IntAct/BioGRID) [PMID 35140242]; ARID5B (IntAct/BioGRID) [PMID 35140242]; ATF7IP (IntAct/BioGRID) [PMID 35140242]; ATN1 (IntAct) [PMID 32814053]; ATXN1 (IntAct/BioGRID) [PMID 32814053, 35140242]; ATXN1L (IntAct/BioGRID) [PMID 35140242]; BACE2 (IntAct) [PMID 32814053]; BAG6 (IntAct) [PMID 32814053]; BCAP31 (IntAct/BioGRID) [PMID 35140242]; BCOR (IntAct/BioGRID) [PMID 35140242]; BRMS1L (IntAct/BioGRID) [PMID 35140242]; CCL1 (IntAct) [PMID 33179750]; CCL24 (IntAct) [PMID 33179750]; CHD3 (IntAct/BioGRID) [PMID 35140242]; CHD6 (IntAct/BioGRID) [PMID 35140242]; CIC (IntAct/BioGRID) [PMID 35140242]; CNBP (IntAct/BioGRID) [PMID 35140242]; CPVL (IntAct/BioGRID) [PMID 35140242]; CRYAA (IntAct) [PMID 32814053]; CSF2 (IntAct) [PMID 33179750].
KLF3 interacts with CTBP1 (IntAct/BioGRID) [PMID 24722188, 27107012, 35140242]; CTBP2 (IntAct/BioGRID/HPRD) [PMID 9724649, 12556451, 32296183, 35140242]; CXCL2 (IntAct) [PMID 33179750]; CXCL3 (IntAct) [PMID 33179750]; DCAF7 (IntAct/BioGRID) [PMID 35140242]; DDIT4 (IntAct) [PMID 32814053]; DNTTIP1 (IntAct/BioGRID) [PMID 35140242]; DVL3 (IntAct/BioGRID) [PMID 25416956]; DYNLL1 (IntAct/BioGRID) [PMID 35140242]; E2F6 (IntAct/BioGRID) [PMID 35140242]; EHMT1 (IntAct/BioGRID) [PMID 35140242]; EHMT2 (IntAct/BioGRID) [PMID 25416956, 32296183, 35140242]; ELF1 (IntAct/BioGRID) [PMID 35140242]; ELF2 (IntAct/BioGRID) [PMID 35140242]; EMD (IntAct/BioGRID) [PMID 35140242]; EMSY (IntAct/BioGRID) [PMID 35140242]; EP300 (IntAct/BioGRID) [PMID 35140242]; EP400 (IntAct/BioGRID) [PMID 35140242]; EPC1 (IntAct/BioGRID) [PMID 35140242]; FAU (IntAct/BioGRID) [PMID 35140242]; FBRS (IntAct/BioGRID) [PMID 35140242]; FBRSL1 (IntAct/BioGRID) [PMID 35140242]; FGFR3 (IntAct) [PMID 32814053]; FHL3 (IntAct/BioGRID) [PMID 12556451, 25416956, 27107012, 30217970, 31515488, 32296183]; FOXK1 (IntAct/BioGRID) [PMID 35140242].
KLF3 interacts with FOXK2 (IntAct/BioGRID) [PMID 35140242]; FOXP1 (IntAct/BioGRID) [PMID 35140242]; FOXP4 (IntAct/BioGRID) [PMID 35140242]; GATAD1 (IntAct/BioGRID) [PMID 35140242]; GATAD2A (IntAct/BioGRID) [PMID 35140242]; GATAD2B (IntAct/BioGRID) [PMID 35140242]; GIPC1 (IntAct) [PMID 32814053]; GMEB2 (IntAct/BioGRID) [PMID 35140242]; GPS2 (IntAct/BioGRID) [PMID 35140242]; GRHL1 (IntAct) [PMID 35013237]; GRN (IntAct/BioGRID) [PMID 32814053, 35140242]; GSE1 (IntAct/BioGRID) [PMID 35140242]; HIVEP1 (IntAct/BioGRID) [PMID 35140242]; HRAS (IntAct) [PMID 32814053]; HSPB1 (IntAct) [PMID 32814053]; HTRA2 (IntAct) [PMID 32814053]; HTT (IntAct) [PMID 32814053]; IFNL1 (IntAct) [PMID 33179750]; IL15 (IntAct) [PMID 33179750]; IL18 (IntAct) [PMID 33179750]; IL1RN (IntAct) [PMID 33179750]; IL23A (IntAct) [PMID 33179750]; IL31 (IntAct) [PMID 33179750]; IMPDH2 (IntAct/BioGRID) [PMID 35140242]; ING1 (IntAct/BioGRID) [PMID 35140242].
KLF3 interacts with ING2 (IntAct/BioGRID) [PMID 35140242]; IRF2BP1 (IntAct/BioGRID) [PMID 35140242]; IRF2BP2 (IntAct/BioGRID) [PMID 35140242]; JMJD1C (IntAct/BioGRID) [PMID 35140242]; KAT14 (IntAct/BioGRID) [PMID 35140242]; KAT2A (IntAct/BioGRID) [PMID 35140242]; KAT2B (IntAct/BioGRID) [PMID 35140242]; KCNIP3 (IntAct) [PMID 32814053]; KDM1A (IntAct/BioGRID) [PMID 23455924, 35140242]; KDM2B (IntAct/BioGRID) [PMID 35140242]; KDM6A (IntAct/BioGRID) [PMID 35140242]; KIF1B (IntAct) [PMID 32814053]; KLF11 (IntAct) [PMID 32814053]; KLK6 (IntAct) [PMID 32814053]; KMT2A (IntAct/BioGRID) [PMID 35140242]; KMT2B (IntAct/BioGRID) [PMID 35140242]; KMT2D (IntAct/BioGRID) [PMID 35140242]; L3MBTL2 (IntAct/BioGRID) [PMID 35140242]; LHX6 (IntAct/BioGRID) [PMID 32296183]; LHX8 (IntAct/BioGRID) [PMID 25416956, 31515488]; LIN54 (IntAct/BioGRID) [PMID 35140242]; LRIF1 (IntAct) [PMID 32814053]; LSM3 (BioGRID) [PMID 30217970]; LTA (IntAct) [PMID 33179750]; MBIP (IntAct/BioGRID) [PMID 35140242].
KLF3 interacts with MBTD1 (IntAct/BioGRID) [PMID 35140242]; MCRIP1 (IntAct/BioGRID) [PMID 35140242]; MECOM (IntAct/BioGRID) [PMID 35140242]; MEF2D (IntAct/BioGRID) [PMID 35140242]; MGA (IntAct/BioGRID) [PMID 35140242]; MIDEAS (IntAct/BioGRID) [PMID 35140242]; MORC4 (IntAct/BioGRID) [PMID 35140242]; MTA3 (IntAct/BioGRID) [PMID 35140242]; NCOR1 (IntAct/BioGRID) [PMID 35140242]; NCOR2 (IntAct/BioGRID) [PMID 35140242]; NFIA (IntAct/BioGRID) [PMID 35140242]; NFIB (IntAct/BioGRID) [PMID 35140242]; NFIC (IntAct/BioGRID) [PMID 35140242]; NFRKB (IntAct/BioGRID) [PMID 35140242]; NOL4 (IntAct/BioGRID) [PMID 35140242]; NR2C1 (IntAct/BioGRID) [PMID 35140242]; NR2C2 (IntAct/BioGRID) [PMID 35140242]; NUP58 (IntAct) [PMID 32814053]; ONECUT1 (BIND) [PMID 14988562]; OTX2 (IntAct/BioGRID) [PMID 32296183]; PAX5 (BioGRID) [PMID 35140242]; PBRM1 (IntAct/BioGRID) [PMID 35140242]; PCGF1 (IntAct/BioGRID) [PMID 35140242]; PCGF5 (IntAct/BioGRID) [PMID 35140242]; PCGF6 (IntAct/BioGRID) [PMID 35140242].
KLF3 interacts with PEX1 (IntAct) [PMID 32814053]; PHF12 (IntAct/BioGRID) [PMID 35140242]; PHF21A (IntAct/BioGRID) [PMID 35140242]; PIAS1 (BioGRID) [PMID 30217970]; PIAS2 (IntAct/BioGRID) [PMID 35140242]; PITRM1 (IntAct/BioGRID) [PMID 35140242]; POGZ (IntAct/BioGRID) [PMID 35140242]; PRDM16 (IntAct/BioGRID) [PMID 35140242]; PRDM2 (IntAct/BioGRID) [PMID 35140242]; PRPS1 (IntAct) [PMID 32814053]; RCOR1 (IntAct/BioGRID) [PMID 35140242]; RCOR3 (IntAct/BioGRID) [PMID 35140242]; RING1 (IntAct/BioGRID) [PMID 35140242]; RNF2 (IntAct/BioGRID) [PMID 35140242]; RPL26L1 (BioGRID) [PMID 35140242]; RPL28 (IntAct/BioGRID) [PMID 35140242]; RPL36AL (BioGRID) [PMID 35140242]; RREB1 (IntAct/BioGRID) [PMID 35140242]; RYBP (IntAct/BioGRID) [PMID 35140242]; SAP130 (IntAct/BioGRID) [PMID 35140242]; SATB2 (IntAct/BioGRID) [PMID 35140242]; SGF29 (IntAct/BioGRID) [PMID 35140242]; SINHCAF (IntAct/BioGRID) [PMID 35140242]; SMARCA2 (IntAct/BioGRID) [PMID 35140242]; SOX5 (IntAct/BioGRID) [PMID 35140242].
KLF3 interacts with SS18 (IntAct/BioGRID) [PMID 35140242]; SSBP1 (IntAct/BioGRID) [PMID 35140242]; SSX2 (BioGRID) [PMID 35140242]; SSX2B (BioGRID) [PMID 35140242]; SUV39H2 (IntAct/BioGRID) [PMID 23455924]; TADA2A (IntAct/BioGRID) [PMID 35140242]; TADA3 (IntAct/BioGRID) [PMID 35140242]; TAF3 (IntAct/BioGRID) [PMID 35140242]; TAF9 (IntAct/BioGRID) [PMID 35140242]; TAF9B (IntAct/BioGRID) [PMID 35140242]; TCF7L2 (IntAct/BioGRID) [PMID 35140242]; TFAM (IntAct/BioGRID) [PMID 35140242]; TFE3 (IntAct/BioGRID) [PMID 35140242]; TLE1 (IntAct/BioGRID) [PMID 35140242]; TLE3 (IntAct/BioGRID) [PMID 35140242]; TLE5 (IntAct/BioGRID) [PMID 35140242]; TNF (IntAct) [PMID 33179750]; TNFSF10 (IntAct) [PMID 33179750]; TPM3 (IntAct/BioGRID) [PMID 35140242]; TPM4 (IntAct/BioGRID) [PMID 35140242]; TRAF2 (IntAct/BioGRID) [PMID 25416956, 31515488, 32296183]; TRIM25 (BioGRID) [PMID 29117863]; TRPS1 (IntAct/BioGRID) [PMID 35140242]; UBE2I (BioGRID) [PMID 30217970]; UBN2 (IntAct/BioGRID) [PMID 35140242].
KLF3 interacts with VPS72 (IntAct/BioGRID) [PMID 35140242]; WDR5 (IntAct/BioGRID) [PMID 35140242]; WFS1 (IntAct) [PMID 32814053]; WIZ (IntAct/BioGRID) [PMID 35140242]; YAF2 (IntAct/BioGRID) [PMID 35140242]; ZBTB14 (IntAct/BioGRID) [PMID 35140242]; ZBTB9 (IntAct/BioGRID) [PMID 35140242]; ZEB1 (IntAct/BioGRID) [PMID 35140242]; ZEB2 (IntAct/BioGRID) [PMID 35140242]; ZHX1 (IntAct/BioGRID) [PMID 35140242]; ZHX2 (IntAct/BioGRID) [PMID 35140242]; ZHX3 (IntAct/BioGRID) [PMID 35140242]; ZMYM2 (IntAct/BioGRID) [PMID 35140242]; ZMYM4 (IntAct/BioGRID) [PMID 35140242]; ZNF148 (IntAct/BioGRID) [PMID 35140242]; ZNF217 (IntAct/BioGRID) [PMID 35140242]; ZNF281 (IntAct/BioGRID) [PMID 35140242]; ZNF516 (IntAct/BioGRID) [PMID 35140242]; ZNF536 (IntAct/BioGRID) [PMID 35140242]; ZNF608 (IntAct/BioGRID) [PMID 35140242]; ZNF609 (IntAct/BioGRID) [PMID 35140242]; ZNF644 (IntAct/BioGRID) [PMID 35140242]; ZRANB1 (BioGRID) [PMID 35944360]; ZZZ3 (IntAct/BioGRID) [PMID 35140242].